Relations of Homo sapiens ADAMTS4 in curated interaction databases, through Pathway Commons

ADAMTS4 interacts with ACAN (HPRD) [PMID 11854269]; ADAM21 (BioGRID) [PMID 33961781]; ADAMTS2 (IntAct/BioGRID) [PMID 28514442, 33961781]; ATP2B2 (IntAct/BioGRID) [PMID 28514442, 33961781]; BCAN (HPRD) [PMID 10986281]; BIRC2 (IntAct/BioGRID) [PMID 28514442, 33961781]; BIRC6 (IntAct/BioGRID) [PMID 28514442, 33961781]; BMP8B (BioGRID) [PMID 33961781]; CCDC33 (IntAct/BioGRID) [PMID 28514442, 33961781]; CERCAM (BioGRID) [PMID 33961781]; CHRNA5 (BioGRID) [PMID 33961781]; DICER1 (IntAct/BioGRID) [PMID 28514442, 33961781]; DPH6 (IntAct/BioGRID) [PMID 28514442, 33961781]; ELAVL1 (BioGRID) [PMID 19322201]; FEZ2 (BioGRID) [PMID 33961781]; FN1 (HPRD) [PMID 15161923]; FRAS1 (IntAct/BioGRID) [PMID 28514442, 33961781]; FURIN (BIND/HPRD) [PMID 14744861]; FUT11 (BioGRID) [PMID 33961781]; GANAB (BioGRID) [PMID 33961781]; GUSB (BioGRID) [PMID 33961781]; HMGCLL1 (BioGRID) [PMID 33961781]; HP (HPRD) [PMID 16099106]; HSPA5 (BioGRID) [PMID 33961781]; IDS (BioGRID) [PMID 33961781].
ADAMTS4 interacts with IGF1R (BioGRID) [PMID 33961781]; INSR (BioGRID) [PMID 33961781]; ITPA (IntAct/BioGRID) [PMID 28514442, 33961781]; KIAA0232 (IntAct/BioGRID) [PMID 28514442, 33961781]; LGMN (BioGRID) [PMID 33961781]; LOXL2 (IntAct/BioGRID) [PMID 28514442, 33961781]; LRP5 (BioGRID) [PMID 33961781]; LRP6 (BioGRID) [PMID 33961781]; MANBA (IntAct/BioGRID) [PMID 28514442, 33961781]; MKS1 (IntAct/BioGRID) [PMID 28514442, 33961781]; MT2A (HPRD) [PMID 16099106]; NSUN3 (BioGRID) [PMID 33961781]; OLFM2 (BioGRID) [PMID 33961781]; OS9 (BioGRID) [PMID 33961781]; P3H3 (BioGRID) [PMID 33961781]; P3H4 (BioGRID) [PMID 33961781]; PCSK9 (BioGRID) [PMID 33961781]; PDIA4 (BioGRID) [PMID 33961781]; PRKAG3 (BioGRID) [PMID 31900314]; RAD51B (IntAct/BioGRID) [PMID 28514442, 33961781]; RAD51C (IntAct/BioGRID) [PMID 28514442]; RCN2 (BioGRID) [PMID 33961781]; SCPEP1 (BioGRID) [PMID 33961781]; SERPINA1 (HPRD) [PMID 16099106]; SERPINA3 (HPRD) [PMID 16099106].
ADAMTS4 interacts with SIL1 (BioGRID) [PMID 33961781]; SRPX2 (HPRD) [PMID 18718938]; TARBP2 (IntAct/BioGRID) [PMID 28514442]; TFAP4 (IntAct/BioGRID) [PMID 28514442, 33961781]; TOR3A (BioGRID) [PMID 33961781]; TRAF2 (IntAct/BioGRID) [PMID 28514442, 33961781]; TUBA1A (IntAct/BioGRID) [PMID 28514442, 33961781]; TUBA1C (BioGRID) [PMID 33961781]; TUBA4A (IntAct/BioGRID) [PMID 28514442]; TUBB (BioGRID) [PMID 33961781]; TUBB1 (IntAct/BioGRID) [PMID 28514442, 33961781]; TUBB3 (IntAct/BioGRID) [PMID 28514442, 33961781]; UGGT2 (BioGRID) [PMID 33961781]; XIAP (IntAct/BioGRID) [PMID 28514442, 33961781]; YTHDC1 (BioGRID) [PMID 21988832]; ZBTB16 (IntAct/BioGRID) [PMID 21988832]; ZNG1B (BioGRID) [PMID 33961781]; ZNG1C (BioGRID) [PMID 33961781].